Organism: Homo sapiens
Source: Enrichr library BioPlex 2017
Set type: proteins that physically interact with the named protein or belong to its complex
Resource: http://bioplex.hms.harvard.edu/

Genes (18):
TRAPPC12, TMEM266, CNOT11, FKBPL, ZNF414, GATD1, CHORDC1, AAGAB, MAB21L2, HSPA8, C6orf141, GSTO2, CDK13, MAB21L1, HSPBP1, TTC4, THUMPD3, SIL1

Gene list: C10orf137
